HMG20B (high mobility group 20B)
Homo sapiens, ChEA3 tissue library, liver

Content: genes co-expressed with the factor in samples of this tissue

Co-expressed genes (300):
MFSD12, CCN5, FOXN1, DYNC2I2, BEGAIN, HOXC11, FAM81A, FTSJ1, WHRN, FBXL16, NKD2, CELSR2, PTDSS2, WNT10B, TRIP13, TONSL, HOXC13, GLP2R, HMX3, POLD2, CREG2, ALPI, C1orf159, AHRR, EEF1A2,
HNRNPA1P38, BACE2, RP11-810P12.1, SH3GL2, OR2Z1, PTGES2, PLP2, KCNJ18, GTPBP3, FOLR1, PGLS, TEX36, IGFL1P1, CTC-295J13.3, PODXL2, RNF182, RARG, KIF26A, BRAT1, MUC12, NYAP2, HOXC9, ART1, KLHL35, STX10,
AC138647.1, G6PC3, PASD1, APEX2, FLYWCH2, RP1-258N20.3, GIPC1, FOXL2, RPL7P3, CCDC166, TMEM178B, SNRPA, PITPNM1, SAMD11, EIF1P4, TBX1, MVB12A, HOXC10, PPP1R13L, AC016717.1, YDJC, HCN2, HPDL, LSM4, CRTC3,
RPL35, PAQR4, CLPTM1L, PRMT7, SLC7A5, TKT, ALPP, DLX4, CCDC124, OR51B4, CD55, URM1, SPMAP2, CALHM3, AJM1, MRI1, TPRA1, PDCD6, HPCAL1, RPL8, DDA1, NOC4L, ZNF580, CEP72, MAF1,
ZDHHC12, HECW1, MMP17, KIAA1549, MRPS34, FOXE1, HSPBP1, BSG, SPINK13, SSNA1, PLEC, DDX54, DNAAF5, CIZ1, NCOR2, SLC6A7, CTD-2228K2.2, LLNLR-271C9.1, RNASEH2A, RP11-451F20.1, MCIDAS, NCLN, MRPL4, SPINK5, CCDC22,
CUX1, MCRS1, KIF18B, NAA10, CTD-2287O16.3, PIK3C2B, MLST8, TRABD, PKN3, MBOAT7, SLC16A6, GIPC3, HOXB13, REEP4, EN2, PLCD3, NUP62, SAC3D1, METTL26, CTB-50L17.10, FARSA, PPDPF, PTPMT1, NAA80, CHLSN,
TAF6, PPM1G, TBL3, IRS4, CLPP, RBM42, PRICKLE3, CELSR3, TBC1D28, IDH3G, ACD, LRFN4, ZNF860, MYO1E, COL6A4P1, SGTA, EXOC3, BCOR, POLRMT, RPLP1, IMPDH1, AVPI1, PPIA, CCT7P1, USH1C,
RPUSD1, GTF2IRD1, NPM1P9, DRGX, RP6-24A23.6, AC092570.1, ZIC2, HOXC6, UBE2S, NDUFS6, BRF1, COPE, SBK3, SPATA33, C19orf25, CORO1B, PSMC3, RIBC2, SMG9, CAD, TRAF2, RNH1, UNG, GADD45GIP1, MZT2A,
FZD10, TAFAZZIN, SCML2P1, MCM2, AF277315.19, EMD, PKMYT1, XRCC1, PPP1R14B, SEL1L2, FBXW9, SSBP4, RCCD1, APC2, PQBP1, MN1, E4F1, THOC6, CLTB, PIN1, RAVER1, KRT80, THOP1, CHAF1A, THRA,
ARF5, MCF2L, UBL7, ABCB9, UHRF1, BOP1, RIN1, SLC41A3, NELFB, HNRNPA1P33, MAPT, C19orf47, NME3, CHMP1A, RUVBL2, ZDHHC24, TIMM13, PIERCE2, TUBB4B, GNB1L, RPS2, CDKN2C, TELO2, NABP2, AC234582.1,
HSF1, SH3GLB2, SSH3, ZNF385A, FBXO41, BRD9, HES4, SACK1D, MED22, GAS2L1, HOXA13, IRAK1, CCT5, EDF1, DBF4B, STRN4, SHKBP1, TRIM65, CDC37, AP1S1, NT5C, HORMAD1, FASTK, UBE2J2, TIMM17B,
PAK4, CHCHD4P4, TYSND1, FBXO43, MTCL2, HAGHL, POLR2E, NOC2L, ARHGAP39, NUBP2, SAGE1, PAXX, RP11-471M2.4, RP11-373E16.1, RAET1E, FBXL8, PHPT1, HOXC5, PCIF1, BAG1, BAD, NHP2, PBX4, ASF1B, CDK16
